Organism: Homo sapiens
Source: miEAA, NPInter mature

microRNAs (1):
- hsa-miR-106a-3p

microRNA set: RP1-184J9.2
